# positive regulation of macrophage activation

Organism: Homo sapiens
Source: Harmonizome dataset GO Biological Process Annotations 2023
Set type: biological process
Association: gene-biological process associations from curated gene annotations
Measurement: association by literature curation

Any process that stimulates, induces or increases the rate of macrophage activation. (Gene Ontology, GO_0043032)

Genes (18):
CCL3, CEBPA, EHHADH, HSPD1, IL33, IRGM, KARS1, MMP8, SPACA3, TAFA3, THBS1, TLR4, TLR6, TNIP2, TREM2, TTBK1, UXT, WNT5A

Link: http://amigo.geneontology.org/amigo/term/GO_0043032
